microRNA set: hexaprenyldihydroxybenzoate methyltransferase activity (GO:0004395)
Species: Mus musculus
Database: miEAA, GO Annotations indirect mature

microRNAs (4):
mmu-miR-1195, mmu-miR-615-5p, mmu-miR-338-3p, mmu-miR-3089-5p
